Organism: Homo sapiens
Source: Harmonizome dataset COSMIC Cell Line Gene CNV Profiles
Set type: cell line
Association: gene-cell line associations by copy number variation of gene across cell lines
Measurement: copy number variation by microarray

High copy number (19):
AASDH PAICS SPMAP2L HOPX ARL9 SRP72 PPAT CRACD FIP1L1 LNX1 LNX1-AS2 LNX1-AS1 SCFD2 KIT GSX2 CHIC2 RPL21P44 PDGFRA OPHN1

Low copy number (38):
MOSPD1, RTL8B, MIR503, MIR542, STK26, MIR450B, LINC00629, FRMD7, SMIM10L2B, RAP2C, MIR424, MIR450A2, MIR503HG, PABIR2, PABIR3, PLAC1, RTL8C, SMIM10, PHF6, RTL8A, MIR450A1, MIR19B2, HPRT1, MBNL3, USP26,
CCDC160, MIR92A2, TFDP3, HS6ST2, MIR18B, HS6ST2-AS1, MIR106A, MIR363, MIR20B, GPC4, GPC3, PABPC5, CPXCR1

Gene set: CGTH-W-1
